# ketorolac pharmacodynamics pathway

Organism: Rattus norvegicus
Source: Rat Genome Database Pathway Ontology annotations
Evidence codes: ISO sequence orthology

The pathway of ketorolac-target interaction and of the biochemical or physiological responses to drug. The drug is a non-selective cyclooxygenase (COX) inhibitor used for short-term management of moderate to severe pain. Genetic variations can cause differences in the response of the organism to the drug.

Genes annotated directly: ISO from SMPDB (27):
- Akr1c3 (aldo-keto reductase family 1, member C3)
- Alox12 (arachidonate 12-lipoxygenase, 12S type)
- Alox12b (arachidonate 12-lipoxygenase, 12R type)
- Alox15 (arachidonate 15-lipoxygenase)
- Alox15b (arachidonate 15-lipoxygenase, type B)
- Alox5 (arachidonate 5-lipoxygenase)
- Cbr1 (carbonyl reductase 1)
- Cyp2b3 (cytochrome P450, family 2, subfamily b, polypeptide 3)
- Cyp2c79 (cytochrome P450, family 2, subfamily c, polypeptide 79)
- Cyp2e1 (cytochrome P450, family 2, subfamily e, polypeptide 1)
- Cyp2j4 (cytochrome P450, family 2, subfamily j, polypeptide 4)
- Cyp2u1 (cytochrome P450, family 2, subfamily u, polypeptide 1)
- Cyp4f18 (cytochrome P450, family 4, subfamily f, polypeptide 18)
- Cyp4f6 (cytochrome P450, family 4, subfamily f, polypeptide 6)
- Ephx2 (epoxide hydrolase 2)
- Ggt1 (gamma-glutamyltransferase 1)
- Gpx1 (glutathione peroxidase 1)
- Lta4h (leukotriene A4 hydrolase)
- Ltc4s (leukotriene C4 synthase)
- Pla2g4b (phospholipase A2 group IVB)
- Prxl2b (peroxiredoxin like 2B)
- Ptgds (prostaglandin D2 synthase)
- Ptges (prostaglandin E synthase)
- Ptgis (prostaglandin I2 synthase)
- Ptgs1 (prostaglandin-endoperoxide synthase 1)
- Ptgs2 (prostaglandin-endoperoxide synthase 2)
- Tbxas1 (thromboxane A synthase 1)

Identifier: PW:0001968
Parent terms: is a ketorolac drug pathway
